Disease: maple syrup urine disease type IA
Species: Danio rerio
Database: Alliance of Genome Resources disease annotations
Description: A maple syrup urine disease characterized by mental and physical retardation, feeding problems, and a maple syrup odor to the urine that has material basis in homozygous or compound heterozygous mutation in the BCKDHA gene, which encodes the E1-alpha subunit of the branched-chain alpha-keto acid dehydrogenase complex (BCKDC), on chromosome 19q13.
Identifier: DOID:0061203
Synonyms: BCKDHA-RELATED DISORDER; Maple Syrup Urine Disease, Intermediate, Type IA; Maple Syrup Urine Disease, Type 1A; MSUD1A
Parent terms: is a autosomal recessive disease; is a maple syrup urine disease
Evidence codes: IEA electronic annotation

Associated genes (1):
- bckdha (branched chain keto acid dehydrogenase E1 subunit alpha): implicated via orthology, IEA based on BCKDHA (Hsa)
